Organism: Mus musculus
Source: Alliance of Genome Resources disease annotations
Evidence codes: IEA electronic annotation

Associated genes (1):
- Ttc21b (tetratricopeptide repeat domain 21B): implicated via orthology, IEA based on TTC21B (Hsa)

Disease: nephronophthisis 12
A nephronophthisis that has material basis in homozygous or compound heterozygous mutation in the TTC21B gene on chromosome 2q24.
Identifier: DOID:0111119
Synonyms: NPHP12
Parent terms: is a Joubert syndrome; is a nephronophthisis
